# SNF2 (SWI/SNF catalytic subunit SNF2)

Organism: Saccharomyces cerevisiae
Source: TFLink, small- and large-scale evidence

Targets (446):
HAP2, BUD20, ERG25, NNR2, SHR5, IRA2, TY1A-ML1, AGE1, TY1B-PR3, HHF1, DIA4, SEC59, SLS1, AAH1, GPA1, ECL1, TBS1, HOG1, TRM13, TY2A-DR1, RPS27A, FTR1, BAR1, DIF1, VMA9,
NOC4, RHB1, LGE1, FRE1, IES6, GID7, RIM4, SPO24, HIT1, RPS30A, PUT4, GIP2, FMP48, RMI1, HYP2, GPC1, HST3, TY2A-OR1, RIB4, TY2B-GR2, VMA3, IPT1, GAT2, HIS4, ACO1,
COX19, PPN1, ARO9, TY1A-PL, RGS2, DUF1, SPO73, SPS100, RPM2, SOK2, RTS3, BDF1, ACO2, HXK2, GIP3, YAR1, BTN2, STE6, RPS3, TY1B-PL, PMP1, AAC1, TY2A-GR2, CCA1, MET2,
OLE1, FET3, POL30, SED1, CLB2, AQR1, PIR1, RCK1, BUD22, RPS22B, RPS26B, RHO5, TSR1, AHC1, GCN20, RBA50, IES5, SKM1, TEF1, RGI1, SIS1, BSC1, NTC20, NUP2, API2,
PRE7, BUD9, MEP3, ASN1, CLB1, CTR2, VID28, WTM1, EDC2, ARO10, TPC1, TVP18, PEX25, FUI1, HSP42, PIR3, HSP82, POR1, HXT4, RPN4, ROX1, RGI2, IRC16, TY1A-NL2, MDJ1,
TY1A-OR, RSC4, YAP6, HSP78, MET17, ERG3, SLM4, FRS2, PAN1, CLN2, PCL1, ATP14, PDR16, RPL26A, QCR6, PDA1, EXG1, PHO81, ERG6, SOL2, RPL2B, LSM5, SYO1, MID2, POP2,
ADH1, YRF1-1, AHP1, YND1, RRP40, VOA1, GNP1, RIB1, CAR2, TEC1, BNS1, CHO2, CTR1, CUE4, LDB16, CIS3, TRS23, MET6, PDB1, TY2B-OR1, SPL2, IBA57, BUD2, HIS1, SSA1,
MCM1, TY1B-OR, HXT6, BUD14, GID8, ZAP1, RPA34, SUR1, GLC3, PCL2, SND1, CDC48, ZRT2, CIN5, TPS1, ARB1, ARO3, ACC1, HMG1, RPS29B, SUN4, LST8, ECM33, VPS53, ABF2,
MRP10, CCT6, UTH1, RPL32, CWH43, DOT6, CRH1, TOS8, SFG1, YGP1, ZEO1, RPS25B, VPS13, PYC1, PRY1, SND3, TY1B-ML1, FAS1, URA10, IXR1, CSI2, MSB2, RSF2, ERG11, TDA1,
AMN1, YUR1, PHM7, VAC17, YCK1, ALD6, YVC1, ATP1, ATG41, GTS1, FMP25, VHR1, EXO5, TSL1, SKS1, DDR2, MTC7, PDR15, PHO89, DSE2, GPD2, ECM12, PUB1, GAT1, SRL1,
STR3, RAD54, STP22, HAP4, APM3, MPT5, BBP1, CAF40, RPI1, TY1B-DR5, MMF1, SDS23, TY1A-DR5, SNA2, FBA1, ZPR1, HSP12, RPL33B, THI3, ACA1, ISU1, RHO3, ASG7, ERG5, SNF11,
ISA1, FRA1, ZWF1, GLY1, SPT8, NVJ1, ERG1, DIP5, SIM1, YCH1, NMA1, CTT1, TY2B-DR1, PHO4, GUP2, CDC26, YAH1, PMA1, SUT1, RPL33A, CCW12, SPO20, MAL33, SSK22, AIM9,
SMT3, RRT7, TY1B-ML2, TY1A-PR3, GLN1, YHP1, ETT1, MUP1, SGT1, NDE1, DGK1, CWP2, KTI12, OCA5, SDH7, DFR1, SEC7, GIC2, RPL24B, REV1, AGP1, APD1, LAC1, FAA1, VID24,
RPL23A, DAL81, ARG3, PCL7, UFO1, ANP1, ODC2, RAS2, IRC15, MIT1, TCB1, BDH1, HSH49, STP4, RKR1, SEN2, SMI1, RPL43B, SER3, TY1A-DR2, TY1B-GR1, COA2, TY1B-NL2, UBX6, MRPL13,
NQM1, MIG2, PDR5, BRP1, TCM62, TIM54, TFC4, MDY2, DCD1, HXT7, TY1A-GR1, YRF1-6, MDH2, RPL5, TIM23, TYE7, NVJ2, LCL1, PSA1, MCR1, SSN8, CUP9, APJ1, WSC4, EFB1,
PUT1, HAS1, FKS1, BUR6, OPT1, RSM10, HOR7, TY1A-ML2, TIP1, FES1, NCE103, MLH2, RPH1, BAT2, COA6, ECM30, SSA2, MAM3, SAH1, ADR1, EGH1, PCT1, TPO1, MOT3, HXK1,
HCM1, KRE6, MCT1, YAP1, SEH1, UTR5, CCW22, CBT1, LEE1, ENA1, VHR2, SNQ2, CIN1, CAP1, CRR1, FAA4, HST2, IDH1, SWI1, KCC4, ENV9, SDH6, TMA10, PYC2, HPM1,
SNA4, SAM1, CMP2, TY1A-LR4, SCW11, PEX27, MNN4, ATG1, PHM8, TUB3, CYC8, NCW2, RSB1, PEX2, RPS1A, MFA2, HEK2, CLN1, HHT1, VPS71, STE50
